Compound: ACRYLONITRILE
Species: Homo sapiens
Database: DSigDB
Evidence: text mining of abstracts

Genes named with it (3):
- TBX1 (T-box transcription factor 1): PMID 23618295, 24768973, 21288024, 22047723, 22127293, 24374084
- CYLD (CYLD lysine 63 deubiquitinase): PMID 25072054, 24115201, 24768973, 24177752, 22047723, 24932675
- ALB (albumin): PMID 21040419, 20472998, 21372565, 21884474, 22577909, 22577909
